# deadenylation-dependent decapping of nuclear-transcribed mRNA

Organism: Caenorhabditis elegans
Source: Gene Ontology annotations
Aspect: biological process
Evidence codes: IBA biological aspect of ancestor; IDA direct assay; IEA electronic annotation

Cleavage of the 5'-cap of a nuclear mRNA triggered by shortening of the poly(A) tail to below a minimum functional length.

Genes annotated directly (4):
- dcap-2 (m7GpppN-mRNA hydrolase dcap-2): involved in, IDA PMID:16199859; IEA; IBA
- lsm-1 (U6 snRNA-associated Sm-like protein LSm1): involved in, IBA
- patr-1 (Protein PAT1 homolog 1): involved in, IEA; IBA
- dcs-1 (5'-(N(7)-methyl 5'-triphosphoguanosine)-;m7GpppX diphosphatase): involved in, IEA; IBA

Shown not to apply (1):
- dcap-1 (mRNA-decapping enzyme 1): involved in, IDA PMID:16199859

Identifier: GO:0000290
Synonyms: deadenylation-dependent decapping of nuclear mRNA; deadenylylation-dependent decapping
Parent terms: is a nuclear-transcribed mRNA catabolic process; is a mRNA methylguanosine-cap decapping; part of nuclear-transcribed mRNA catabolic process, deadenylation-dependent decay
